Organism: Canis lupus familiaris
Source: Gene Ontology annotations
Aspect: molecular function
Evidence codes: IDA direct assay; IEA electronic annotation

Genes annotated directly (2):
- SLC5A3 (solute carrier family 5 member 3): enables, IDA PMID:7537337
- SLC2A1 (solute carrier family 2 member 1): enables, IEA

GO term: fucose transmembrane transporter activity
Enables the transfer of fucose from one side of a membrane to the other. Fucose is 6-deoxygalactose and has two enantiomers, D-fucose and L-fucose.
Identifier: GO:0015150
Parent terms: is a hexose transmembrane transporter activity
